PROTEIN-CONTAINING COMPLEX
Homo sapiens, Enrichr library COMPARTMENTS Curated 2025

Set type: proteins located in a subcellular compartment
Resource: https://compartments.jensenlab.org/Search

Genes (999):
ZSWIM7, CAND1, EMC7, EPS8L2, MTARC1, GOLT1B, POLR2K, GANAB, VPS54, STX4, NDUFB1, PEX19, KLHL25, COPA, DHX35, OS9, NAA38, SCNN1A, NUP133, ZNF10, RFC2, COL11A1, KXD1, SINHCAF, INTS13,
EIF5AL1, NAA11, IMP4, KAT5, SLX4, EXOC2, ANAPC10, MRPL50, NOMO2, PPP4R2, PHF21A, PRKCSH, ANAPC15, JADE3, EIF2B4, CLPP, DYNC2I2, POLR1B, RNF11, CARD10, SUPT4H1, UTRN, SLC25A2, NAA15, EIF3E,
MRPL42, CAMK2A, RALY, MIER1, MYO9A, NCAPD3, NME7, LAS1L, GNAO1, COPS8, KHDRBS3, GSPT1, WWP1, USP47, TLR1, AKT1, NDUFS2, DCAF6, SARNP, ASB12, XRCC3, RINT1, DAZAP2, ATP5PB, LRWD1,
MRPL18, KCNMB4, LRRC26, NDUFB7, KLHL8, SCNN1B, PLCB3, MARS1, NDUFA1, POLR1D, ATXN2, CFTR, NOTCH1, EIF4E, QRSL1, NDUFA2, TRAPPC3L, NLRP4, FASN, RPL37, PEX3, CUL9, STK24, STIP1, EIF3M,
RPS27, DCAF8, AAAS, SENP2, UBE2D2, SKIC3, FAM8A1, SNAPIN, ZFP36L1, SHOC2, SRSF1, KCNA2, DDX5, TAF13, NDUFA6, CARD18, NAA35, THRAP3, CPSF7, SYNE1, APAF1, EIF3B, AP3S2, MLST8, NAE1,
PRORP, INSIG1, ABI2, ILF2, SH3GLB1, CNOT6, SYNE2, RPL18, RPA3, TRAT1, SIRT2, TAF1C, FBXO9, SET, RPS19, CD4, CCDC61, BLOC1S5, VIRMA, POLR2A, RADIL, POLD2, MRPL20, FIS1, ZNF326,
BICD2, PSMD10, NDUFB5, BTRC, FBXO27, TSG101, CYFIP1, PHB2, MRPS21, EPS8L1, MSH6, GPKOW, SPTLC1, POLG2, AEBP2, VPS25, TAF1A, NUP88, BRPF3, CDC50A, SPC24, BRD8, CNOT12, ALS2, NCF4,
SKI, WASHC2C, TPM3, RPL35A, EIF4A1, MTERF4, IPO4, DHX16, RPS13, NDUFB4, RPS23, CNOT6L, ZC3HC1, GDF11, TBC1D7, KCNAB2, ZC3H13, NCAPH, POLR1G, SEC24B, DICER1, BLOC1S4, HLA-DRB1, FBXL17, MIOS,
GRWD1, ATP8B1, NDUFS8, ELP3, UBE2C, MGA, BCOR, RARS1, AQR, ZC3H14, TAF11, HAUS7, RAMP1, PRP4K, HNRNPDL, STX17, SCML2, PFDN4, DARS1, TRIM28, TOB1, IFITM3, RPL19, LTN1, CASP10,
NELFCD, MRPL41, CCT6A, MRPL9, UGT3A1, NSMCE1, NFYB, GRIN2B, SUPT3H, MRPS30, CWC22, SIKE1, RPN1, APH1A, ANAPC16, MRPL53, PABPN1, HAUS5, RPL3, DEPDC5, NDUFA10, ASB2, WDR4, RAD51C, SMC5,
HLA-E, KNL1, XRCC2, KDM6A, DCAF15, ATP10A, RBM5, KHDC3L, KCNMA1, ABCG5, COX7C, ERCC6L2, LAGE3, HSD17B8, SEC11A, NDUFS4, RIPK2, SEPTIN2, WDR77, NCKAP1L, CAMKMT, WASHC1, HLA-DMA, KCNH5, RO60,
RRP9, CTU2, KLHL12, NFRKB, IL2RB, RBM15B, COL1A2, MCL1, KSR1, RPRD2, AP1S1, POLR1F, CDK7, SEC24A, DTX3L, TRIL, GOPC, SUPT7L, WDR82, ZCCHC8, PPIL3, GRIN2C, PLXNB1, GRIA1, CBX5,
DIMT1, ASF1A, EPC1, FARSA, DGKH, GUCY1B1, CHRNA4, AREG, OTX2, ZW10, CTDNEP1, PPP2CB, LDHD, TNNT1, FGA, C8B, ANAPC1, SIAH1, SREBF2, AXIN1, UPF3B, TLE3, LRRC52, RNPS1, POLR3G,
ARPC3, GEMIN5, RBBP6, AP2S1, SFR1, SGO2, PAXX, CDKN1B, ACTR5, NDUFS6, RPL27, H2BC9, ESS2, GPAA1, PKN1, UBE2A, RANBP10, DDX42, GOLGA7, CRB1, UBA3, CDC40, ORC5, ZYG11B, ANAPC4,
VMA22, CHTF18, MPV17L2, AP2A1, COG3, ARHGEF7, BBS2, C5, STX1A, OXA1L, PLEKHA2, HBS1L, SEC11C, NASP, PRPF3, POLR2L, PLA2G7, RNASEH2B, TADA1, DDX20, MRPL34, CNOT10, USP28, SNX4, PGLYRP4,
MRPL51, MON1B, ACIN1, STAG3, SMC1B, KIF24, PEX11G, LCP2, UBE2S, PAF1, CTNNBL1, HOOK2, RNMT, BCL10, GCH1, CEP97, ADAR, CDC73, ANP32E, CCNH, POLA1, NCKAP1, RAD52, EMC2, HAUS3,
RAD23B, WDR19, KAT6B, BCL9L, KCNQ5, ITCH, EMC8, BCL11A, POP5, WDR12, APPBP2, NSRP1, RPL30, MRPL35, IRAK1, ERH, HLA-F, RASIP1, FBXL15, PIGC, PCID2, MRPL47, ARPC1B, ATP11C, CAV2,
SRP54, DDX6, ACVR1C, RPL28, ACTA2, CAV1, SLC6A4, RTCB, COPZ2, RPS17, DDOST, DPP6, COPS4, DNM1L, POLE2, H3-3B, EMC3, SPTBN4, NCSTN, SETD1A, OGDH, KDM1A, NUP160, SOCS2, MNAT1,
HMGA2, KRR1, TICAM1, UTP3, ARHGAP33, CYBB, PIN4, SEPTIN6, RPN2, CACYBP, INSIG2, TSC2, CHTOP, ABHD11, MRPS18B, RARA, AP4B1, SKIC8, RCOR1, LAMB1, EIF3G, UTP15, KCNS1, AP2B1, TMEM102,
GRB10, MRPL43, SPTBN5, DYRK2, ANG, MAD2L2, UBL4A, FCGR3B, LAMTOR2, GATC, IL18R1, GNB1, PCMTD1, AFTPH, FBXO32, UBA2, GPATCH1, INO80, KANSL1, POLR3H, XPO7, POLR3GL, DPM1, KMT2A, CPSF3,
CSTF3, MRPL33, AIMP2, EIF3D, ETF1, PPP1R15B, KLHDC1, CDPF1, IDH3G, CDK5RAP3, TAF3, TCP1, RPS15, BAG6, PIGR, DCAF10, OSGEP, FAM86B2, RPL35, GET3, DCUN1D1, CCT3, THOC7, PFDN5, HSPH1,
RGS11, RPRD1A, IL18RAP, SLC3A2, SPTLC2, FANCB, EMC6, EIF2B5, USP32, ARHGEF2, RPP38, MRPS27, MYH9, DHX33, HMGB2, NSMCE2, INO80B, RAB3GAP2, KLHL7, THOC2, TAF9B, AATF, AKAP10, INO80E, SUN1,
TSLIG1, PLCG1, RAD51, AKAP8L, GJA8, DAZL, UBE3D, HLA-DOA, RPL22, CIAO2B, CCDC9, COG2, PSMG1, TIMM22, EXOC8, POLR3B, ERCC5, COL13A1, ELP6, DIPK2A, MAGT1, POLR2J, GET1, SDHC, TNFAIP1,
PIGK, PSMD9, FANCE, ANKRA2, CUL7, TLE1, ATP6V1B2, FBXL5, VBP1, EIF3L, HMGXB4, WDR24, FBXL3, EPB41, COG4, KCTD13, FBF1, CECR2, BORCS7, MRPL52, NDUFV1, TEFM, CAV3, GCLM, KDELR2,
ALG14, BLOC1S1, NAF1, VAMP7, PHAX, TAF6L, RICTOR, SNW1, MRPL45, RIPK3, SUPT5H, SCNN1D, DYNLT3, KLHL21, FBXW8, SPTLC3, NPHS2, PIGU, UBAP1, RAB33B, CSTF2, FCF1, WDR43, UBQLN4, MPHOSPH6,
MPZ, ETFBKMT, ASB4, PDHX, UGGT1, IFT43, RPS2, CCNY, DCAF7, ARPC2, NCAPD2, AGK, MRPL15, SUPV3L1, PMF1-BGLAP, RAD51D, LOC102724652, MRPL30, MZT1, NFYA, GIGYF1, GTF2H2, COX5A, ITFG2, SMURF2,
RPL8, UFL1, MRPS11, ATP5F1C, MTREX, CETN2, PHB1, PIGH, BLOC1S6, DCAF5, WASHC5, DTNA, LTF, HUS1, IDH3B, PHC1, WASHC4, RTRAF, BABAM2, SPTSSB, VPS37D, VPS36, GAN, RIOK3, DTNBP1,
XPO1, YEATS4, PHC2, CTR9, PARP9, SYCP2, CHD8, CORO1A, EED, NUP153, PRIM2, BBS1, WASF2, RPS10, IFITM2, FBXL2, NELFA, PIGQ, PPIF, TRPC4AP, ARHGAP29, TPR, NOL11, C8A, DOT1L,
RPL29, WASHC3, TIMM50, COG5, AGO2, GIGYF2, SEC24C, PES1, TTC21B, HAUS4, RNF2, CEP83, EIF4G2, DDA1, PFKM, PRR5, BBS5, EEF2KMT, MRPL44, PCGF6, CFHR2, TCEA1, COPS7B, DCLRE1C, POLR3D,
UCHL5, BBS9, YJU2, TMEM147, EZH2, ANKRD9, FGG, COXFA4, PEX2, GUCY1A1, DHDDS, NLRP3, RAMP2, SETD1B, LY6G5B, MRPS10, MON1A, PEX11B, CCT7, TAF2, PCGF2, MRPL32, HLA-B, NCF2, CPSF1,
UPF1, PELO, DUSP29, SZT2, FANCG, SAP18, TRIAP1, ENC1, EEF1A1, CACNG6, ILDR1, BORCS8, HAUS2, COG8, PSMA4, GCLC, EPRS1, ACTN4, ERC1, CHRNA3, TIMM21, STRIP1, NFKB2, HAND2, ING3,
METTL23, IFT122, ZFP36, PDGFRA, SLC25A15, MRPS7, JADE1, PRAME, PPWD1, EIF2S3, RPS3A, ABCA2, KCNQ2, EMG1, RANBP9, OST4, CCNT2, SHARPIN, KPTN, EPPIN, AIM2, RPL39, CRBN, NDUFV3, KCNG1,
ING5, RBPJ, DYNC2LI1, CAMLG, ANAPC11, LAMTOR4, NELFB, TSLIG3B, ARPC4-TTLL3, NUS1, SLX1A, BCCIP, POLR2C, EID3, POLR1E, CAVIN1, PAXIP1, ACTR8, CLDN1, POLD1, AP4S1, CTNND1, KLHL9, PSENEN, GRIN2A,
CIAO3, OOEP, DLST, RPS12, PTPN1, UBR5, WTAP, MSL1, MRPS18C, VCL, MRPL21, H3C7, ADSL, NDUFS7, TLE4, RBM47, HLA-DOB, MBTD1, UPF2, RPS5, MRPS6, HLA-DMB, NSMCE4A, POLR2I, SLMAP,
TOX4, SEPTIN4, NDUFC1, MOB4, NR3C1, KLHL20, MRPL23, TAF5L, BCL3, USP7, ABCD4, MTOR, FBXO11, ZNF703, BRCC3, VAMP3, RNF125, ACTR2, RUNX3, MYO6, TES, MYO1F, CHAF1B, TRRAP, ERLIN2,
FAAP20, RPS20, SKP1, MRPL24, AMBRA1, MPP4, FBXO17, SNAP29, UBE4B, HNRNPL, KCNJ16, RBCK1, PRR5L, SERPINA5, NAA30, CDC16, IFNL1, RPL41, TEP1, BABAM1, SMC4, MVB12B, NUP107, AKAP4, SPG7,
FLOT1, RECQL5, UBAP2L, RPP25, NPRL2, ATP5PF, RPL36, CCNF, SNX17, TFCP2, TTC8, F2RL2, BCL9, ARPC5, RPL21, HNRNPK, POLGARF, EIF3K, SCN8A, COMMD3-BMI1, SYNE3, RBX1, MYH14, RPS7, INTS14,
CIRSR, RPL7, MRPS33, PSMF1, HNF1A, PPP5C, CFAP263, PRPF38A, EIF4A3, LZTR1, REV3L, POLR3F, NDUFB11, HNRNPR, RPAP2, MTMR9, MRPL12, RBM15, TRADD, RPL18A, VPS39, NCLN, PNN, CHRNB2, LRRC55,
EIF3C, STRIP2, PRIM1, TFIP11, GJA3, CETN3, LAMTOR5, GNAI1, EZR, SOX9, CCNT1, DPM3, PPP1R9B, CCT8, ZDHHC9, DCAF4, PTN, WRAP53, HSPA5, DAZ1, COPS7A, RPL27A, FBXO38, DCAF12, SSR4,
LRRC8A, MYH10, POLR3K, PYGO2, FRG1, COPZ1, CACNB4, MALT1, MEF2C, SEC14L2, ACR, DYNC2I1, POLR1A, BCL11B, SKA2, GSK3A, KAT7, STX6, RPL9, MRPL37, ORC4, HAUS8, WDR46, MAU2
